Myofibroblast:Liver
Homo sapiens, Enrichr library CellMarker Augmented 2021

Set type: marker genes of a cell type
Resource: http://biocc.hrbmu.edu.cn/CellMarker/

Genes (101):
ACTA2, ADAMTS12, ADAMTS2, ADAMTS5, ADAMTSL1, ADGRL4, AEBP1, ANGPTL2, BGN, BOC, C1QTNF5, C1R, C1S, CALD1, CCDC80, CD248, CDH11, CNN1, CNRIP1, COL14A1, COL1A1, COL1A2, COL3A1, COL4A1, COL4A2,
COL5A1, COL5A2, COL6A1, COL6A2, COL6A3, CXCL12, DCN, DDR2, DKK3, DOK5, DPYSL3, EDNRA, EFEMP2, ELN, EMILIN1, FAP, FBLN5, FBN1, FBXL7, FHL1, FIBIN, FMOD, FN1, FNDC1, FRZB,
FSTL1, GJA1, HTRA1, IGFBP5, IGFBP7, ISLR, LAMA2, LAMA4, LDB2, LMOD1, LUM, MEDAG, MFAP4, MMP2, MRC2, MRGPRF, MXRA5, MYL9, MYOCD, NID1, NID2, NRP2, OLFML2B, OLFML3, PAMR1,
PCDH18, PDGFRA, PDGFRB, PLAT, PODN, POSTN, PRRX1, PTN, RBMS3, RBP1, RHOJ, SERPING1, SFRP1, SLIT3, SPARC, SULF1, TAGLN, TCEAL7, TEK, THBS2, THY1, TMEM47, TNC, VCAM1, VIM,
VSTM4
